Organism: Homo sapiens
Source: Human Phenotype Ontology gene annotations

Genes with this phenotype in their diseases (1):
- SLC18A2 (solute carrier family 18 member A2): brain dopamine-serotonin vesicular transport disease (OMIM:618049, 1/1)

Phenotype: Elevated urinary 5-hydroxyindoleacetic acid level
The amount of 5-hydroxyindoleacetic acid (5-HIAA) in the urine, normalized for urine concentration, is above the upper limit of normal.
Identifier: HP:6000756
Parent terms: is a Elevated urinary carboxylic acid
